# negative regulation of amyloid precursor protein biosynthetic process (GO:0042985)

Organism: Rattus norvegicus
Source: miEAA, GO Annotations mature

microRNAs (1):
rno-miR-101a-3p
